LINC02341
Homo sapiens, Enrichr library lncHUB lncRNA Co-Expression

Set type: genes whose expression correlates most with the named gene across public RNA-seq samples
Resource: https://amp.pharm.mssm.edu/lnchub/

Genes (100):
- TLR3 (toll like receptor 3)
- SLCO4C1 (solute carrier organic anion transporter family member 4C1)
- ANXA4 (annexin A4)
- NRP1 (neuropilin 1)
- ALPK2 (alpha kinase 2)
- ENPEP (glutamyl aminopeptidase)
- ESM1 (endothelial cell specific molecule 1)
- HECW2 (HECT, C2 and WW domain containing E3 ubiquitin protein ligase 2)
- SLC17A3 (solute carrier family 17 member 3)
- PTER (phosphotriesterase related)
- FAM13A (family with sequence similarity 13 member A)
- TNIP1 (TNFAIP3 interacting protein 1)
- MAP3K7CL (MAP3K7 C-terminal like)
- NOL3 (nucleolar protein 3)
- FBXO17 (F-box protein 17)
- GIMAP6 (GTPase, IMAP family member 6)
- TMCC1 (transmembrane and coiled-coil domain family 1)
- SMPDL3A (sphingomyelin phosphodiesterase acid like 3A)
- PLEKHA1 (pleckstrin homology domain containing A1)
- POFUT4 (protein O-fucosyltransferase 4)
- HILPDA (hypoxia inducible lipid droplet associated)
- SYNPO (synaptopodin)
- OR2A7 (olfactory receptor family 2 subfamily A member 7)
- FBXO16 (F-box protein 16)
- SH3BP2 (SH3 domain binding protein 2)
- FBXL5 (F-box and leucine rich repeat protein 5)
- SLC28A1 (solute carrier family 28 member 1)
- RNF149 (ring finger protein 149)
- KRABD3 (KRAB domain containing 3)
- ITGA1 (integrin subunit alpha 1)
- GALNT14 (polypeptide N-acetylgalactosaminyltransferase 14)
- PDGFD (platelet derived growth factor D)
- LGI4 (leucine rich repeat LGI family member 4)
- NPHP3-ACAD11 (NPHP3-ACAD11 readthrough (NMD candidate))
- GPR4 (G protein-coupled receptor 4)
- INSIG2 (insulin induced gene 2)
- CYP2J2 (cytochrome P450 family 2 subfamily J member 2)
- TM4SF18 (transmembrane 4 L six family member 18)
- KDR (kinase insert domain receptor)
- ZNF611 (zinc finger protein 611)
- ZNF320 (zinc finger protein 320)
- FLT1 (fms related receptor tyrosine kinase 1)
- ADGRL4 (adhesion G protein-coupled receptor L4)
- RIT1 (Ras like without CAAX 1)
- CDH6 (cadherin 6)
- ZNF395 (zinc finger protein 395)
- HPCAL1 (hippocalcin like 1)
- NRIP2 (nuclear receptor interacting protein 2)
- TTC21B (tetratricopeptide repeat domain 21B)
- PLIN2 (perilipin 2)
- EGLN3 (egl-9 family hypoxia inducible factor 3)
- SPAG4 (sperm associated antigen 4)
- OR2A4 (olfactory receptor family 2 subfamily A member 4)
- ANGPTL4 (angiopoietin like 4)
- C5orf15 (chromosome 5 open reading frame 15)
- ST8SIA4 (ST8 alpha-N-acetyl-neuraminide alpha-2,8-sialyltransferase 4)
- ENPP3 (ectonucleotide pyrophosphatase/phosphodiesterase 3)
- CDK18 (cyclin dependent kinase 18)
- HAVCR1 (hepatitis A virus cellular receptor 1)
- SEMA5B (semaphorin 5B)
- IKBIP (IKBKB interacting protein)
- TRABD2B (TraB domain containing 2B)
- SLC15A4 (solute carrier family 15 member 4)
- TGFA (transforming growth factor alpha)
- CRYZ (crystallin zeta)
- PNCK (pregnancy up-regulated nonubiquitous CaM kinase)
- ACAD11 (acyl-CoA dehydrogenase family member 11)
- SEC14L6 (SEC14 like lipid binding 6)
- FOXJ3 (forkhead box J3)
- PFKP (phosphofructokinase, platelet)
- MTCP1 (mature T cell proliferation 1)
- UGT2A3 (UDP glucuronosyltransferase family 2 member A3)
- EXOC3L2 (exocyst complex component 3 like 2)
- TNFAIP6 (TNF alpha induced protein 6)
- PDK1 (pyruvate dehydrogenase kinase 1)
- SLC6A8 (solute carrier family 6 member 8)
- PDE10A (phosphodiesterase 10A)
- IGFBP3 (insulin like growth factor binding protein 3)
- UBA5 (ubiquitin like modifier activating enzyme 5)
- GAL3ST1 (galactose-3-O-sulfotransferase 1)
- COL23A1 (collagen type XXIII alpha 1 chain)
- CCDC91 (coiled-coil domain containing 91)
- AGBL3 (AGBL carboxypeptidase 3)
- DARS1 (aspartyl-tRNA synthetase 1)
- PECAM1 (platelet and endothelial cell adhesion molecule 1)
- SLC22A5 (solute carrier family 22 member 5)
- TAL2 (TAL bHLH transcription factor 2)
- SLC3A1 (solute carrier family 3 member 1)
- CNDP2 (carnosine dipeptidase 2)
- ANGPT2 (angiopoietin 2)
- FRZB (frizzled related protein)
- INSR (insulin receptor)
- IVNS1ABP (influenza virus NS1A binding protein)
- TMEM37 (transmembrane protein 37)
- NNMT (nicotinamide N-methyltransferase)
- MYOCOS (myocilin opposite strand)
- CD70 (CD70 molecule)
- ARHGAP42 (Rho GTPase activating protein 42)
- COXFA4L2 (cytochrome c oxidase hypoxia associated subunit FA4L2)
- VCAM1 (vascular cell adhesion molecule 1)
